Gene list: PMC3023296__F3
Species: Homo sapiens
Database: Harmonizome dataset PFOCR Pathway Figure Associations 2023
Description: Cell cycle, cellular growth and proliferation pathways detected by ingenuity pathways analysis (Pathway Figure Optical Character Recognition, )
Study: PMC3023296
Link: https://pfocr.wikipathways.org/figures/PMC3023296__F3.html
Set type: pathway

Genes (17):
CDC123, CDKN2A, CNOT3, DISP2, DNAJB12, FLCN, GPR132, HNF4A, INVS, KCNJ11, NFYB, PEG10, RPS27A, SLC8A3, TOM1, VPS41, YWHAE
